vesicle organization (GO:0016050)
Danio rerio, FishEnrichr library GO Biological Process GeneRIF

Set type: genes linked to the term through PubMed papers that mention both

Genes (16):
- ahi1 (Abelson helper integration site 1)
- cc2d2a (coiled-coil and C2 domain containing 2A)
- cfap53 (cilia and flagella associated protein 53)
- lamb1a (laminin subunit beta 1a)
- ndrg4 (NDRG family member 4)
- nherf1a (NHERF family PDZ scaffold protein 1a)
- nsfa (N-ethylmaleimide-sensitive factor a)
- prickle1a (prickle homolog 1a)
- rab8a (RAB8A, member RAS oncogene family)
- sec13 (SEC13 homolog, nuclear pore and COPII coat complex component)
- sec31a (SEC31 homolog A, COPII coat complex component)
- snap25a (synaptosome associated protein 25a)
- ttc8 (tetratricopeptide repeat domain 8)
- vangl2 (VANGL planar cell polarity protein 2)
- wdr18 (WD repeat domain 18)
- wnt11 (wingless-type MMTV integration site family, member 11)
